axon target recognition (GO:0007412)
Homo sapiens, miEAA, GO Annotations indirect mature

microRNAs (11):
hsa-miR-1237-3p, hsa-miR-1248, hsa-miR-15b-5p, hsa-miR-25-3p, hsa-miR-3121-3p, hsa-miR-3163, hsa-miR-378a-3p, hsa-miR-4446-5p, hsa-miR-544a, hsa-miR-6868-3p, hsa-miR-95-5p
